cellular response to cholesterol
Mus musculus, Gene Ontology annotations

Any process that results in a change in state or activity of a cell (in terms of movement, secretion, enzyme production, gene expression, etc.) as a result of a cholesterol stimulus.

Identifier: GO:0071397
Parent terms: is a cellular response to sterol; is a response to cholesterol; is a cellular response to alcohol
Aspect: biological process
Evidence codes: IEA electronic annotation; IEP expression pattern; IMP mutant phenotype; ISO sequence orthology; ISS sequence or structural similarity

Genes annotated directly (12):
- Abca1 (ATP-binding cassette, sub-family A member 1): involved in, IEA
- Cyp7a1 (cytochrome P450, family 7, subfamily a, polypeptide 1): involved in, ISS; ISO; IEA
- Dag1 (dystroglycan 1): involved in, IEA
- Gpld1 (glycosylphosphatidylinositol specific phospholipase D1): involved in, ISS; ISO
- Gpr155 (G protein-coupled receptor 155): involved in, ISS; ISO
- Inhba (inhibin beta-A): involved in, ISO; IEA
- Inhbb (inhibin beta-B): involved in, ISO; IEA
- Mlc1 (megalencephalic leukoencephalopathy with subcortical cysts 1 homolog (human)): involved in, ISO; IEA
- Nfe2l1 (nuclear factor, erythroid derived 2,-like 1): acts upstream of or within, IMP PMID:29149604
- Osbpl7 (oxysterol binding protein-like 7): involved in, IEA; ISO
- Ptch1 (patched 1): involved in, IEP PMID:21931618; IEA; ISO
- Smo (smoothened, frizzled class receptor): involved in, IEP PMID:21931618

Genes annotated directly: involved in, ISO (4):
- Ces1e (carboxylesterase 1E)
- Ces1a (carboxylesterase 1A)
- Ces1f (carboxylesterase 1F)
- Lrp6 (low density lipoprotein receptor-related protein 6)
